# commissural neuron axon guidance (GO:0071679)

Organism: Danio rerio
Source: FishEnrichr library GO Biological Process 2018
Set type: genes annotated to a Gene Ontology biological process

Genes (9):
cdh2, fezf2, fzd3a, htr2ab, robo3, scrib, smo, vangl2, wnt8b
